# GOBP_SKELETAL_MUSCLE_ORGAN_DEVELOPMENT

Organism: Homo sapiens
Source: MSigDB 2026.2.Hs, GO biological process

skeletal muscle organ development

Members (101):
ACTA1, ACTN3, AKIRIN1, ASS1, BASP1, BMAL1, CASQ1, CAV1, CAV2, CCNT2, CFLAR, CHRNA1, CHRND, CNTNAP1, COL6A1, CSRP3, CTNNB1, CYP26B1, DDX17, DDX5, DES, DISP1, DLL1, DMD, EEF2,
EGR2, EPHB1, FBXO22, FER1L6, FOXL2, FOXP2, FXR1, GPC1, HDAC9, IGF2, IGSF8, KAT8, KLHL40, KLHL41, LARGE1, LEMD2, LMOD3, MCUB, MEF2C, MEGF10, MIR1-1, MSC, MSTN, MYF5, MYF6,
MYH14, MYH15, MYL11, MYL3, MYL6, MYL6B, MYLK2, MYMX, MYOCD, MYOD1, MYOG, MYOM1, MYOM2, MYORG, MYOZ1, MYOZ2, MYOZ3, NACA, NEURL1, NPHS1, NR1D2, PAX7, PLEC, POPDC1, PPP3CA,
PPP3CB, RBM24, RCAN1, RTL1, RYR1, S100B, SCN11A, SELENON, SHOX2, SIRT2, SIX1, SIX4, SKI, SKIL, STRA6, SVIL, TBX1, TCF21, TGFB1, UQCC2, USP19, VPS54, VRK3, WNT3A, WT1,
ZBTB18

Exact source: GO:0060538
